HPO Gene-Disease Associations
Organism: Homo sapiens
Source: Harmonizome
Phenotype-causing gene mutations of human phenotypes from disease knowledgebases

CRYBB2, MAF (cerulean cataract; Cerulean cataracts are a kind of congenital cataract having peripheral bluish and white opacifications in concentric layers with occasional central lesions arranged radially. Although the opacities may be observed during fetal development and childhood, usually visual acuity is only mildly reduced until adulthood, when lens extraction is generally necessary. (Human Phenotype Ontology, HP_0007976))
HCCS (oncocytic cardiomyopathy)
GLB1, NPC1, NPC2, SC5D, SMPD1 (foam cells; The presence of foam cells, which cells in an atheroma that can be derived from either macrophages or smooth muscle cells that have taken up modified low density lipoprotein particles and thereby take on a foamy appearance. (Human Phenotype Ontology, HP_0003651))
DNAAF3, DNAAF11 (absent inner and outer dynein arms; Complete absence of the dynein arms of respiratory motile cilia, that is, absence of the inner and the outer dynein arms, which normally are situated inside and outside of the peripheral microtubules of motile cilia. This feature is usually appreciated by electron microscopy. (Human Phenotype Ontology, HP_0012259))
CASP10, FAS, FASLG (increased number of peripheral cd3+ t cells)
KISS1R (isosexual precocious puberty)
VIM (diffuse nuclear cataract; Opacity of the entire lens nucleus. (Human Phenotype Ontology, HP_0007657))
TBX4 (hypoplasia of the lesser trochanter; Underdevelopment of the lesser trochanter. (Human Phenotype Ontology, HP_0008801))
FTL (decreased serum ferritin; Abnormally reduced concentration of ferritin, a ubiquitous intracellular protein that stores iron, in the blood. (Human Phenotype Ontology, HP_0012343))
FKRP, FKTN, LAMA2, POMT1 (congenital muscular dystrophy; A muscular dystrophy that is an autosomal recessive disorder present at birth, which may result in contractures, scoliosis, respiratory and swallowing difficulties, and foot deformities. (Human Disease Ontology, DOID_0050557))
EIF2AK3 (irregular tarsal ossification; Defective ossification in an irregular pattern of the seven bones of the foot comprising the calcaneus, talus, cuboid, navicular, and the cuneiform bones. (Human Phenotype Ontology, HP_0008134))
OGDH (congenital lactic acidosis; A form of lactic acidemia with congenital onset. (Human Phenotype Ontology, HP_0004902))
TBC1D7 (adrenal medullary hypoplasia; Developmental hypoplasia of the adrenal medulla. (Human Phenotype Ontology, HP_0008239))
GJA1 (inlet ventricular septal defect; .A ventricular septal defect that involves the inlet of the right ventricular septum immediately inferior to the AV valve apparatus. (Human Phenotype Ontology, HP_0011622))
GNPTAB, NFIX (bullet-shaped phalanges of the hand; The presence of short and wide phalanges which taper distally (bullet shaped). (Human Phenotype Ontology, HP_0009769))
NAA10, SKI (minimal subcutaneous fat)
TRIM37 (decreased retinal pigmentation with dispersion)
SLC4A4 (bicarbonate-wasting renal tubular acidosis)
EIF4A3, FLNA, KCNJ2 (midline defect of mandible)
COL1A1, COL1A2 (congenital bilateral hip dislocation)
FAM111A, RB1 (retinal calcification; Deposition of calcium salts in the retina. (Human Phenotype Ontology, HP_0007862))
PTCH1, PTCH2, SUFU (cardiac fibroma; A fibroma of the heart. (Human Phenotype Ontology, HP_0010617))
PRKAR1A (neonatal epiphyseal stippling; The presence of abnormal punctate (speckled, dot-like) calcifications in one or more epiphyses during the neonatal period. (Human Phenotype Ontology, HP_0005756))
ADAMTS2 (recurrent mandibular subluxations; Recurrent partial dislocations of the mandible. (Human Phenotype Ontology, HP_0005332))
ANO5, MTAP (diaphyseal cortical sclerosis; An elevation in bone density of the cortex of one or more diaphyses. Sclerosis is normally detected on a radiograph as an area of increased opacity. (Human Phenotype Ontology, HP_0005045))
CLN5, CLN6, GALC, HGSNAT, MECP2, RBM28 (motor deterioration; Loss of previously present motor (i.e., movement) abilities. (Human Phenotype Ontology, HP_0002333))
OCRL (abnormality of vitamin d metabolism)
CIB2, FGF3, MYO15A, RDX, TBC1D24 (profound sensorineural hearing impairment; Complete loss of hearing related to a sensorineural defect. (Human Phenotype Ontology, HP_0011476))
WNT3, WNT4 (adrenal gland agenesis; Absent development of the adrenal gland. (Human Phenotype Ontology, HP_0011743))
BMP2, BMPR1B, FLNA, GDF5, HOXA13, IHH (deviation of the 2nd finger; Displacement of the 2nd finger from its normal position. (Human Phenotype Ontology, HP_0009468))
